GO term: cell-cell contact zone
Species: Caenorhabditis elegans
Database: Gene Ontology annotations
Description: Extended zone of intimate apposition between two cells containing one or more types of intercellular junctions, e.g., the intercalated disk of muscle.
Identifier: GO:0044291
Synonyms: cell cell contact zone
Parent terms: is a cell-cell junction
Aspect: cellular component
Evidence codes: IBA biological aspect of ancestor; IDA direct assay

Genes annotated directly (4):
- eff-1 (Protein kinase domain-containing protein): is active in, IBA | located in, IDA PMID:15753035
- aff-1 (Cell fusion protein aff-1): is active in, IBA
- C26D10.7 (Protein kinase domain-containing protein): is active in, IBA
- deb-1 (Vinculin): is active in, IBA
